long chain 3-hydroxyacyl-CoA dehydrogenase deficiency
Caenorhabditis elegans, Alliance of Genome Resources disease annotations

A lipid metabolism disorder characterized by early-onset cardiomyopathy, hypoglycemia, neuropathy, and pigmentary retinopathy, and sudden death that has material basis in homozygous or compound heterozygous mutations in the gene encoding long-chain hydroxyacyl-CoA dehydrogenase. The effect of the mutation on enzyme activity results solely from a deficiency in long-chain 3-hydroxyacyl-CoA dehydrogenase.

Identifier: DOID:0061186
Synonyms: deficiency of long-chain 3-hydroxyacyl-coenzyme A dehydrogenase; deficiency of long-chain acyl-CoA dehydrogenase; LCHADD; LCHAD deficiency; LCHAD deficiency with maternal acute fatty liver of pregnancy; long-chain acyl-CoA dehydrogenase deficiency
Parent terms: is a autosomal recessive disease; is a lipid metabolism disorder
Evidence codes: IEA electronic annotation

Associated genes (2):
- ech-1.2 (Trifunctional enzyme subunit alpha, mitochondrial): implicated via orthology, IEA based on HADHA (Hsa), Hadha (Mmu)
- ech-1.1 (Trifunctional enzyme subunit alpha, mitochondrial): implicated via orthology, IEA based on HADHA (Hsa), Hadha (Mmu)
